Set: PRF1
Species: Homo sapiens
Database: Harmonizome dataset Pathway Commons Protein-Protein Interactions
Description: perforin 1 (pore forming protein). The protein encoded by this gene has structural and functional similarities to complement component 9 (C9). Like C9, this protein creates transmembrane tubules and is capable of lysing non-specifically a variety of target cells. This protein is one of the main cytolytic proteins of cytolytic granules, and it is known to be a key effector molecule for T-cell- and natural killer-cell-mediated cytolysis. Defects in this gene cause familial hemophagocytic lymphohistiocytosis type 2 (HPLH2), a rare and lethal autosomal recessive disorder of early childhood. Alternative splicing results in multiple transcript variants encoding the same protein. [provided by RefSeq, Jul 2008] (NCBI Entrez Gene Database, 5551)
Link: http://www.ncbi.nlm.nih.gov/gene/5551
Set type: interacting protein
Association: protein-protein associations from low-throughput or high-throughput protein-protein interaction data
Measurement: association by data aggregation

Genes (6):
CALR, DDX24, FBXO6, GZMB, SRGN, TRIM54
